Organism: Drosophila melanogaster
Source: FlyEnrichr library GO Biological Process GeneRIF Predicted zscore
Set type: genes predicted for the term from their co-expression with genes already linked to it

Genes (75):
- Pcyt2 (Phosphocholine cytidylyltransferase 2)
- t (tan)
- Dhc64C (Dynein heavy chain 64C)
- Rim2 (Replication in mitochondria 2)
- Dys (Dystrophin)
- per (period)
- eas (easily shocked)
- Ncc69 (sodium chloride cotransporter 69)
- bdl (borderless)
- Idh (Isocitrate dehydrogenase)
- jar (jaguar)
- ninaE (neither inactivation nor afterpotential E)
- Pkn (Protein kinase N)
- Culd (CUB and LDLa domain)
- htt (huntingtin)
- dsb (debris buster)
- ninaB (neither inactivation nor afterpotential B)
- PGRP-LC (Peptidoglycan recognition protein LC)
- mbc (myoblast city)
- Arr2 (Arrestin 2)
- Hnf4 (Hepatocyte nuclear factor 4)
- Tango1 (Transport and Golgi organization 1)
- rhea (rhea)
- CLIP-190 (Cytoplasmic linker protein 190)
- Slik (Sterile20-like kinase)
- IP3K2 (Inositol 1,4,5-triphosphate kinase 2)
- stmA (stambha A)
- Lpin (Lipin)
- HDAC6 (Histone deacetylase 6)
- Dif (Dorsal-related immunity factor)
- Atg2 (Autophagy-related 2)
- ltl (larval translucida)
- pug (pugilist)
- trp (transient receptor potential)
- modSP (modular serine protease)
- wit (wishful thinking)
- wnd (wallenda)
- ninaC (neither inactivation nor afterpotential C)
- Ire1 (Inositol-requiring enzyme-1)
- cry (cryptochrome)
- scrib (scribble)
- shot (short stop)
- drpr (draper)
- Als2 (Amyotrophic lateral sclerosis 2)
- Wdr62 (WD repeat domain 62)
- Sik2 (Salt-inducible kinase 2)
- anchor (anchor)
- Tps1 (Trehalose-6-phosphate synthase 1)
- Mfe2 (peroxisomal Multifunctional enzyme type 2)
- par-1 (par-1)
- trio (trio)
- Esyt2 (Extended synaptotagmin-like protein 2)
- Sap-r (Saposin-related)
- Pcf11 (Pcf11 cleavage and polyadenylation factor subunit)
- mxt (mextli)
- Aldh (Aldehyde dehydrogenase)
- Fbxl4 (F box and leucine-rich-repeat gene 4)
- Rbcn-3A (Rabconnectin-3A)
- Men (Malic enzyme)
- gzl (godzilla E3 ubiquitin protein ligase)
- nec (necrotic)
- Nf1 (Neurofibromin 1)
- Usp8 (Ubiquitin specific protease 8)
- beta-Spec (beta Spectrin)
- stops (slow termination of phototransduction)
- Acsl (Acyl-CoA synthetase long-chain)
- ACC (Acetyl-CoA carboxylase)
- poe (purity of essence)
- Bruce (BIR repeat containing ubiquitin-conjugating enzyme)
- LpR1 (Lipophorin receptor 1)
- Itpr (Inositol 1,4,5,-trisphosphate receptor)
- Desat1 (Desaturase 1)
- Lrrk (Leucine-rich repeat kinase)
- Apoltp (Apolipoprotein lipid transfer particle)
- bchs (blue cheese)

Gene list: glycerol metabolic process (GO:0006071)
